BBS10 (Homo sapiens): relations recorded in MSigDB transcription factor motif sets

BBS10 has its expression controlled by TFAP2A; TFAP2C.